RASA2
Homo sapiens, miEAA, NPInter mature

microRNAs (11):
- hsa-miR-141-3p
- hsa-miR-200a-3p
- hsa-miR-4319
- hsa-miR-125b-1-3p
- hsa-miR-382-3p
- hsa-miR-30e-3p
- hsa-miR-30a-3p
- hsa-miR-30c-1-3p
- hsa-miR-125a-3p
- hsa-miR-30b-3p
- hsa-miR-30d-3p
